# endochondral bone morphogenesis (GO:0060350)

Organism: Rattus norvegicus
Source: miEAA, GO Annotations indirect mature

microRNAs (4):
- rno-miR-101a-3p
- rno-miR-99a-5p
- rno-miR-29b-3p
- rno-miR-494-3p
